(1R,3aS,5aR,5bR,9S,11aR)-9-hydroxy-1-isopropenyl-5a,5b,8,8,11a-pentamethyl-1,2,3,4,5,6,7,7a,9,10,11,11b,12,13,13a,13b-hexadecahydrocyclopenta[a]chrysene-3a-carboxylic acid
Homo sapiens, DSigDB

Evidence: PubChem bioassay activity

Targets (6):
- TDP1 (tyrosyl-DNA phosphodiesterase 1): Potency 6.5131 uM; Potency 7.3078 uM
- MDM4 (MDM4 regulator of p53)
- PLCG1 (phospholipase C gamma 1)
- MDM2 (MDM2 proto-oncogene)
- DNMT1 (DNA methyltransferase 1)
- CFTR (CF transmembrane conductance regulator)
